Organism: Xenopus tropicalis
Source: Alliance of Genome Resources disease annotations
Evidence codes: IEA electronic annotation

Associated genes (1):
- gdi1 (GDP dissociation inhibitor 1): implicated via orthology, IEA based on GDI1 (Hsa)

Disease: non-syndromic X-linked intellectual disability 41
A non-syndromic X-linked intellectual disability characterized by mild to moderate intellectual disability that has material basis in heterozygous mutation in the GDI1 gene on chromosome Xq28.
Identifier: DOID:0112058
Synonyms: INTELLECTUAL DISABILITY, X-LINKED 41; MRX41; MRX48; XLID41; X-linked intellectual developmental disorder 41; X-linked mental retardation 41
Parent terms: is a non-syndromic X-linked intellectual disability; is a X-linked dominant disease
